microRNA: gga-miR-7453-3p
Species: Gallus gallus
Database: miRDB v6.0
Method: targets predicted by MirTarget, scored from 50 to 100; a score above 80 is most likely real

Predicted targets, score 80 to 90 (119):
STARD4, APPL1, HNRNPA2B1, PLPP3, STAG1, CRB1, CCNYL1, PRKAR2B, ZMYND11, CITED4, XRCC5, HECTD2, MYH10, RASGEF1A, ATP13A4, VEZF1, PROX1, RCN1, PIK3CG, TRPC5, XRCC4, WASHC4, METTL6, AKAP17A, SEC63,
DLG1, PDCD1LG2, BCL11A, TGIF1, KATNBL1, DYNLT3, FRRS1L, BBOX1, EYA4, SLC1A2, NAA40, SLC30A9, CYP1B1, REEP5, POLE3, SCP2, MAP2, ARRDC3, THAP4, MBNL2, TNRC6C, NUSAP1, RBM33, NDC80, AGFG1,
MYPN, FBN2, NXPH1, H1-0, VPS13C, CDCA9, STAG2, PAIP2B, PNO1, BMPR2, TMEM14A, NRIP2, WDR20, PDC, CBS, YPEL1, ZNF839, GPR12, CMAS, ITPR1, HNRNPLL, RBFOX1, PIK3C2A, MFSD1, KRIT1,
TNRC18, MSC, CBX3, NUDCD1, LOC423176, REXO5, LGR4, RFX6, IKZF2, OLAH, STC1, OLFML1, SLC12A4, ERCC3, ISM1, PCDH8, PPM1E, ZNRF3, EAF1, KCNB2, LRRC1, ZFAND4, MEGF9, MCUR1, KAT6B,
PIH1D2, SYT14, SEH1L, LMCD1, NFAT5, SELENOF, ZNF516, DERL1, SRPK2, MRPS36, SLC19A1, RDX, MED13L, TMEM45A, UBE2N, HIVEP2, NOTUM, STON2, UTP20

Predicted targets, score 90 to 100 (44):
- ADGRA2 (adhesion G protein-coupled receptor A2)
- BEND4 (BEN domain containing 4)
- CEP76 (centrosomal protein 76)
- CHERP (calcium homeostasis endoplasmic reticulum protein)
- CPT2 (carnitine palmitoyltransferase 2)
- E2F3 (E2F transcription factor 3)
- EFCAB1 (EF-hand calcium binding domain 1)
- FAM222B (family with sequence similarity 222 member B)
- FDX1B (ferredoxin 1B)
- GABRA1 (gamma-aminobutyric acid type A receptor alpha1 subunit)
- GPR85 (G protein-coupled receptor 85)
- GPRC5B (G protein-coupled receptor class C group 5 member B)
- GUCY2C (guanylate cyclase 2C)
- HIC2 (hypermethylated in cancer 2)
- HRH1 (histamine receptor H1)
- IFIT5 (interferon induced protein with tetratricopeptide repeats 5)
- KCNS2 (potassium voltage-gated channel modifier subfamily S member 2)
- KDM7A (lysine demethylase 7A)
- LOC107053870 (translation initiation factor IF-2-like)
- LOC771136 (transglutaminase 6)
- LONRF1 (LON peptidase N-terminal domain and ring finger 1)
- MAP4K5 (mitogen-activated protein kinase kinase kinase kinase 5)
- ONECUT2 (one cut homeobox 2)
- PABPN1L (poly(A) binding protein nuclear 1 like, cytoplasmic)
- PER2 (period circadian clock 2)
- POU2F1 (POU class 2 homeobox 1)
- PRPH2 (peripherin 2)
- PSAT1 (phosphoserine aminotransferase 1)
- RAD51B (RAD51 paralog B)
- RALYL (RALY RNA binding protein-like)
- RCBTB2 (RCC1 and BTB domain containing protein 2)
- SDR16C5 (short chain dehydrogenase/reductase family 16C, member 5)
- SEC24D (SEC24 homolog D, COPII coat complex component)
- SKP2 (S-phase kinase associated protein 2)
- SPICE1 (spindle and centriole associated protein 1)
- SULT4A1 (sulfotransferase family 4A member 1)
- TDRD9 (tudor domain containing 9)
- THRB (thyroid hormone receptor beta)
- TPK1 (thiamin pyrophosphokinase 1)
- UVRAG (UV radiation resistance associated)
- WDR61 (WD repeat domain 61)
- ZBTB20 (zinc finger and BTB domain containing 20)
- ZFR2 (zinc finger RNA binding protein 2)
- ZNF236 (zinc finger protein 236)

Transcript models since retired from RefSeq, score 80 or more (141):
- XM_004937987
- XM_015283854
- XM_015281323
- XM_015284038
- XM_015281274
- XM_015294795
- XM_418657
- XM_015284031
- XM_015284032
- XM_015274436
- XM_015281325
- XM_015280512
- XM_015275474
- XM_015278884
- XM_015284029
- XM_419735
- XM_015277104
- XM_015283877
- XM_015290041
- XM_004941383
- XM_015283857
- XM_015284027
- XM_004942018
- XM_015276677
- XM_015281279
- XM_015292588
- XM_015284025
- XM_015284200
- XM_015283524
- XM_015283859
- XM_015284039
- XM_015276358
- XM_015284034
- XM_015281278
- XM_015277106
- XM_015274385
- XM_003641670
- XM_015288658
- XM_015275676
- XM_015283334
- XM_015284037
- XM_015283621
- XM_004935194
- XM_004945338
- XM_015276808
- XM_015276393
- XM_015275850
- XM_015276802
- XM_015288303
- XM_015294595
- XM_015277054
- XM_015288302
- XM_015275714
- XM_015284030
- XM_015284041
- XM_015274396
- XM_415036
- XM_015283878
- XM_015282803
- XM_015275131
- XM_015292586
- XM_015291515
- XM_015294594
- XM_004941408
- XM_015292584
- XM_015283874
- XM_015283860
- XM_015276804
- XM_015282802
- XM_004935737
- XM_015292936
- XM_420249
- XM_015276421
- XM_004935191
- XM_015284022
- XM_015284043
- XM_004935338
- XM_015274425
- XM_015275904
- XM_015284040
- XM_015284035
- XM_015284033
- XM_015276428
- XM_004935738
- XM_015278278
- XM_015274411
- XM_004935734
- XM_015277331
- XM_004945340
- XM_004936388
- XM_015272706
- XM_015284758
- XM_015282797
- XM_015282905
- XM_004945336
- XM_015294793
- XM_015286630
- XM_004940702
- XM_015294593
- XM_015274382
- XM_015281989
- XM_015274401
- XM_015281988
- XM_015282800
- XM_015276394
- XM_015281326
- XM_004937006
- XM_015278314
- XM_015274431
- XM_015274392
- XM_015284042
- XM_015284906
- XM_015284199
- XM_015282804
- XM_015286421
- XM_015283879
- XM_015276345
- XM_015284024
- XM_015278496
- XM_015278277
- XM_015284116
- XM_015276805
- XM_015282415
- XM_015284919
- XM_015274407
- XM_015284028
- XM_015294589
- XM_015276807
- XM_015284905
- XM_015274440
- XM_015294798
- XM_015289467
- XM_015284023
- XM_015282801
- XM_015276350
- XM_015289011
- XM_015274443
- XM_015287341
- XM_015276349
- XM_015292585
- XM_015284016
